Organism: Macaca mulatta
Source: Gene Ontology annotations
Aspect: biological process
Evidence codes: IBA biological aspect of ancestor; IEA electronic annotation; ISS sequence or structural similarity

Genes annotated directly (2):
- TAF9 (TATA-box binding protein associated factor 9): involved in, IBA; IEA
- OMA1 (OMA1 zinc metallopeptidase): involved in, ISS

Genes annotated directly: involved in, IEA (8):
GATA3, NHERF1, PIN1, AP1AR, CRK, FBLN1, WAS, FRMD5

Further genes annotated to more specific terms (183):
A0A5F8AN13, ACVR1C, ACVRL1, ADAM15, ADARB1, ADGRB1, ADGRG1, ADIPOQ, ADIPOR1, ADTRP, AIF1, AKT1, ANGPT2, ANGPT4, APOD, APOE, APOH, ARHGAP4, ARHGDIB, ARID2, ATP1B2, ATP2B4, BCR, BMP10, BMPR1A,
BST2, C5, C5AR2, CALR, CARD10, CCL21, CCL28, CCN3, CD300A, CD69, CD74, CDC45, CDH1, CDH11, CERS5, CHRD, CITED2, CLASP1, CLASP2, CLDN19, CLDN3, CLIC4, CORO1B, CORO1C, CX3CL1,
CXCL13, CYP1B1, DAB2IP, DACH1, DAG1, DLC1, DLG5, DLL4, DNAI3, DNAJA4, DPEP1, DPP4, DPYSL3, DSG3, DUSP1, DUSP10, DUSP22, EMILIN1, EMILIN2, ENG, EPHA1, EPHA4, EVL, F6W2A6, FOXO3,
FUZ, GADD45A, GCSAM, GDF15, GDF2, GJA1, GSK3B, GTPBP4, HDAC5, HMGB1, HOXA7, HRG, HYAL2, IGFBP3, IGFBP5, IL27RA, IL33, IL4, ITGB1BP1, JAG1, JUP, KANK1, KLF4, KLRK1, KRIT1,
KRT16, LDLRAD4, LRCH1, MACIR, MAGI2, MAPK15, MCC, MECP2, MEF2C, MEOX2, MIA3, MIIP, MITF, MMRN2, MYOCD, NAV3, NEXMIF, NGFR, NKX2-1, NODAL, NOG, NOTCH1, PADI2, PATZ1, PDCD10,
PHLDB2, PIP5KL1, PLCB1, PODN, PRKG1, PTGER4, PTPN23, PTPRG, PTPRJ, PTPRK, PTPRM, PTPRR, PTPRT, PTPRU, RAP2A, RAP2B, RAP2C, RECK, RGCC, RNF20, ROBO1, SCAI, SEMG2, SERPINB1, SERPINE1,
SFRP1, SFRP2, SINHCAF, SLIT2, SLURP1, SP100, SPINLW1, SPRED1, SRGAP1, SRGAP2, SRGAP3, STAP1, STK24, STK26, SULF1, SYNJ2BP, TBX5, TBXA2R, TCAF1, TGFB1, TGFBR3, THBS1, THY1, TIMP1, TMIGD3,
TNF, TNFAIP6, TP53INP1, TRIB1, VASH1, WASL, WNT4, ZMYND8

GO term: negative regulation of cell motility
Any process that stops, prevents, or reduces the frequency, rate or extent of cell motility.
Identifier: GO:2000146
Synonyms: negative regulation of cell locomotion; negative regulation of movement of a cell
Parent terms: is a negative regulation of locomotion; is a negative regulation of cellular process; is a regulation of cell motility
Regulates: negatively regulates cell motility
Child terms with annotated genes: negative regulation of cell migration (181); negative regulation of cilium-dependent cell motility (3)
